hypodermis development variant
Caenorhabditis elegans, WormBase phenotype annotations

Any variation in the progression of the hypodermis over time, from its formation to its mature state compared to control.

Identifier: WBPhenotype:0002569
Synonyms: hypodermal development abnormal; hypodermal development variant; hypodermis development abnormal
Parent terms: is a epithelial development variant
Child terms with annotated genes: excess hypodermal cells (11); excess seam cells (22); hypodermal cell elongation defective (3); dorsal intercalation defective (22); fewer seam cells (35)

Genes whose perturbation gives this phenotype (19):
- arx-1 (Actin-related protein 3): (RNAi) WBPaper00056424
- lin-26 (Transcription factor lin-26): (allele) WBPaper00002551
- elt-1 (GATA-type domain-containing protein;Transcription factor elt-1): (RNAi) WBPaper00056424
- aph-1 (Gamma-secretase subunit aph-1): (RNAi) WBPaper00056424
- lag-1 (Suppressor of hairless protein homolog): (RNAi) WBPaper00056424
- dyf-18 (Protein kinase domain-containing protein): (RNAi) WBPaper00004192
- lin-32 (Protein lin-32): (allele) WBPaper00065002
- mom-2 (Protein mom-2): (RNAi) WBPaper00056424
- aps-1 (AP complex subunit sigma): (RNAi) WBPaper00056424
- pop-1 (Protein pop-1): (RNAi) WBPaper00056424
- pha-4 (Defective pharyngeal development protein 4): (RNAi) WBPaper00056424
- mex-3 (Growth-regulating factor;K Homology domain-containing protein): (RNAi) WBPaper00056424
- let-413 (PDZ domain-containing protein;Protein Scribble homolog let-413): (RNAi) WBPaper00056424
- die-1 (C2H2-type domain-containing protein): (RNAi) WBPaper00056424
- pal-1 (Homeobox protein pal-1): (RNAi) WBPaper00056424
- wrm-1 (Armadillo repeat-containing protein wrm-1): (RNAi) WBPaper00056424
- mex-5 (Zinc finger protein mex-5): (RNAi) WBPaper00056424
- lit-1 (Serine/threonine kinase NLK): (RNAi) WBPaper00056424
- mbk-2 (Dual specificity tyrosine-phosphorylation-regulated kinase mbk-2): (RNAi) WBPaper00056424

Further genes annotated to more specific terms (64):
- ceh-16 (Homeobox protein engrailed-like ceh-16)
- F59G1.12 (ncRNA)
- pos-1 (RNA-binding protein pos-1)
- C07H6.10 (ncRNA)
- hda-1 (Histone deacetylase 1)
- mog-7 (GCF C-terminal domain-containing protein)
- let-502 (Rho-associated protein kinase let-502)
- bub-1 (Mitotic checkpoint serine/threonine-protein kinase bub-1)
- lin-28 (Protein lin-28)
- egl-18 (Putative transcription factor egl-18)
- F59G1.4 (LisH domain-containing protein;VQ domain-containing protein)
- dsh-1 (DiSHevelled related)
- hmr-1 (Cadherin-related hmr-1)
- dsh-2 (DiSHevelled related)
- sys-1 (Beta-catenin homolog sys-1)
- bcl-7 (BCL7-like protein)
- tiam-1 (DH domain-containing protein)
- dcr-1 (Death-promoting deoxyribonuclease)
- aph-2 (Nicastrin)
- kin-20 (Casein kinase I isoform delta)
- ect-2 (Protein ECT2)
- lin-42 (PAS domain-containing protein;Period protein homolog lin-42)
- hsp-110 (Heat shock protein 110)
- arx-3 (Actin-related protein 2/3 complex subunit)
- F55A8.7
- lin-41 (Protein lin-41)
- mex-6 (Zinc finger protein mex-6)
- mdf-2 (HORMA domain-containing protein;Mitotic spindle assembly checkpoint protein MAD2A)
- mom-4 (Mitogen-activated protein kinase kinase kinase mom-4)
- skn-1 (BZIP domain-containing protein;Protein skinhead-1)
- F59G1.13 (ncRNA)
- kin-19 (Casein kinase I isoform alpha)
- gex-2 (Cytoplasmic FMR1-interacting protein homolog)
- lin-43
- cdc-42 (Cell division control protein 42 homolog)
- lin-46 (MoeA N-terminal and linker domain-containing protein)
- T21E12.6 (ncRNA)
- pst-1 (Adenosine 3'-phospho 5'-phosphosulfate transporter 1)
- cki-1 (Cyclin-dependent kinase inhibitor 1)
- spn-4 (RRM domain-containing protein)
- T21E12.5 (Guided entry of tail-anchored proteins factor 1)
- alg-1 (Protein argonaute-1)
- hmg-4 (FACT complex subunit SSRP1-A)
- nhr-25 (Nuclear hormone receptor family member nhr-25)
- hbl-1 (C2H2-type domain-containing protein;Hunchback-like protein)
- tbx-35 (T-box transcription factor tbx-35)
- let-7 (ncRNA)
- glp-1 (glp-1/Notch intracellular domain)
- lin-4 (ncRNA)
- apr-1 (Adenomatous polyposis coli protein;Adenomatous polyposis coli protein-related protein 1)
- gapr-1 (Rho-GAP domain-containing protein)
- unc-5 (Netrin receptor unc-5)
- F59G1.10 (ncRNA)
- cye-1 (G1/S-specific cyclin-E)
- rack-1 (Small ribosomal subunit protein RACK1)
- efl-3 (Transcription factor efl-3)
- ykt-6 (synaptobrevin family protein)
- mig-5 (Segment polarity protein dishevelled homolog mig-5)
- xpo-1 (Exportin-1 C-terminal domain-containing protein;Importin N-terminal domain-containing protein)
- ulp-2 (Ubiquitin-like protease 2;Ubiquitin-like protease family profile domain-containing protein)
- cacn-1 (Splicing factor Cactin)
- cgh-1 (ATP-dependent RNA helicase cgh-1)
- him-1 (Structural maintenance of chromosomes protein 1)
- sea-2 (Signal element on autosome protein 2)
